# NAD+-protein-tyrosine ADP-ribosyltransferase activity

Organism: Mus musculus
Source: Gene Ontology annotations
Aspect: molecular function
Evidence codes: IEA electronic annotation; ISO sequence orthology; ISS sequence or structural similarity

Catalysis of the reaction: L-tyrosyl-[protein] + NAD+ = H+ + nicotinamide + O-(ADP-D-ribosyl)-L-tyrosyl-[protein].

Genes annotated directly (1):
- Parp1 (poly (ADP-ribose) polymerase family, member 1): enables, ISS; IEA; ISO

Identifier: GO:0140808
Parent terms: is a NAD+-protein mono-ADP-ribosyltransferase activity
